Organism: Gallus gallus
Source: Gene Ontology annotations
Aspect: molecular function
Evidence codes: IBA biological aspect of ancestor; IDA direct assay; IEA electronic annotation; IMP mutant phenotype; IPI physical interaction; ISA sequence alignment; ISM sequence model; ISS sequence or structural similarity; TAS traceable author statement

Genes annotated directly (11):
- LTBP1: enables, IEA
- WFIKKN1 (WAP, follistatin/kazal, immunoglobulin, kunitz and netrin domain containing 1): enables, IBA; IEA
- TSKU (tsukushi, small leucine rich proteoglycan): enables, IEA
- WFIKKN2 (WAP, follistatin/kazal, immunoglobulin, kunitz and netrin domain containing 2): enables, IBA; IEA
- ATVR1 (serine/threonine-protein kinase receptor): enables, IPI with UniProtKB:P01137 PMID:10885742; TAS PMID:12968668; IEA; ISA PMID:10885742
- A0A8V0Y7C6: enables, IBA
- TGFBR2: enables, IDA PMID:8167376; IMP PMID:8167376; IBA; ISM PMID:12589747; 1 more
- VASN (vasorin): enables, IBA; IEA
- TGFB3: enables, IEA; ISS
- HYAL2 (hyaluronidase 2): enables, IEA
- TGFBR2L: enables, IBA

Shown not to apply (1):
- ATVR1 : enables, IDA PMID:10885742

GO term: transforming growth factor beta binding
Binding to TGF-beta, transforming growth factor beta, a multifunctional peptide that controls proliferation, differentiation and other functions in many cell types.
Identifier: GO:0050431
Synonyms: TGF-beta binding; TGFbeta binding
Parent terms: is a growth factor binding; is a cytokine binding
